# O6-methyl-dGTP hydrolase activity

Organism: Danio rerio
Source: Gene Ontology annotations
Aspect: molecular function
Evidence codes: EXP inferred from experiment

Catalysis of the reaction O6-methyl-dGTP + H2O = O6-methyl-dGMP + diphosphate + H+.

Genes annotated directly (1):
- nudt1 (nudix (nucleoside diphosphate linked moiety X)-type motif 1): enables, EXP PMID:30304478

Identifier: GO:0106433
Parent terms: is a hydrolase activity, acting on acid anhydrides, in phosphorus-containing anhydrides
